SOX12 human tf ARCHS4 coexpression
Homo sapiens, Enrichr library ARCHS4 TFs Coexp

Set type: genes whose expression correlates most with the named gene across public RNA-seq samples
Resource: http://amp.pharm.mssm.edu/archs4

Genes (299):
CAMSAP3, FKBP1B, RABL6, P2RX5-TAX1BP3, SIX3, POU3F4, RP13-685P2.8, CDH4, DLGAP4, LUC7L3, CRMP1, TONSL, ACTG1, GNAS, BCL9, MYEF2, RAB28P1, CTXN1, SLC22A17, SYNGAP1, MAGEF1, ZNF618, LENG9, ZFHX2, SMARCA4,
RPL6P21, BEGAIN, GRIK5, PTPRS, OAF, ZNF358, RAB11FIP3, LSM14B, RPS15AP38, PATZ1, ILF3, CARHSP1, SEMA6A, NUMBL, NDN, PI4KAP1, CCDC28A-AS1, WIZ, ZSWIM5, TNPO2, ZIC1, KHDRBS3, NSG2, PPDPF, MAP4K4,
RP5-878I13.1, EFS, DDAH2, TBC1D16, AUTS2, SOX11, CAMK2N2, POU3F3, FAM171A2, ZNF219, MLLT1, ASIC3, GAREM2, LLGL1, SLC35E2B, COL26A1, IGF2BP2, DYNLL2, CTB-50L17.10, POU2F2, RP5-882O7.1, SSBP3, KLF2P1, ZNRF1, SOBP,
MAPK7, GPR173, EBF3, DBN1, RPS20P24, TRIM24, LDOC1, BRSK2, EMX2, CHD4, PELP1, UNCX, NLGN2, CNIH2, IGF2BP1, FZD2, ZFTA, FKBP10, DLG5, CCDC184, TTYH3, STMN2, B4GALNT4, CELF3, ZNF48,
DPYSL5, DALRD3, CBX2, RTF1, MARCKSL1, KIAA1549, AF131216.1, OBSL1, MTND3P25, TTC3, MAGED4B, PCDH8, AC007279.2, ANO8, NKAIN1, INA, GPR153, TTC28, GDI1, NT5DC2, CELSR3, MDK, NIPSNAP1, SALL2, NACAD,
FSCN1, MATCAP1, G6PC3, FOXG1, APC2, STMN4, HSPE1P18, ELFN1, RP11-382A20.3, RP11-215D10.1, H2AZ2, LRRC75B, L1CAM, ELAVL4, TCAF1, GTF2IP1, DPYSL4, PLCXD1, PHF14, ZNF608, PAFAH1B3, NR2F6, MYH10, LHX5, GJD2,
TSR3, PNKDP1, PODXL2, PCGF2, DRAXIN, AGPAT4, NME4, SMARCD1, SBK1, CNTFR, NR2F1, LHX1, ARL3, BCL11A, RP11-195C7.2, PRR36, SEZ6L2, CIB2, ADAMTS7, PABPN1, TMEM132A, NAT14, AC007394.3, NICOL1, ZNF536,
IGFBP2, RP11-283C24.2, C1QL4, GNAZ, MEGF8, EVI5L, BASP1, ATN1, CECR2, SPINDOC, RP11-325O24.5, ADGRL1, RITA1, KIF5C, ELAVL3, UCHL1, B4GALT2, RPL13, FBRSL1, IGLON5, ANKRD13B, CCDC88A, MIDN, PTOV1, PHF21B,
CACNG4, CMTM3, AF277315.13, FIMP1, STMN3, PLPPR3, CDH24, RPL17P37, SDC3, ARHGAP33, HNRNPA1P40, CTBP2, ZSCAN18, GTPBP3, METRN, TRIM67, B3GAT3P1, CTD-2218G20.1, NCAM1, PDAP1, RAC3, CACNB3, ENTREP3, PIK3R2, GPC2,
GNG4, MTA1, RPL17P25, KHSRP, CBX1, VPS37D, ARK2C, ARVCF, CADM4, FAM222B, SRGAP3, AC007365.4, VANGL2, STRBP, GDF11, MTCL3, PDZD7, YWHAE, ZBTB12, B3GALT6, NINL, KHDRBS1, MTCL2, RP11-377K22.2, DBNDD1,
NAV1, PTDSS2, MANEAL, NLGN3, SV2A, TUBB2B, MARK4, LHX2, SOX2, AGAP1, MEX3A, CACNG7, CENPV, RCOR2, DPYSL3, MAP1B, HSD11B1L, PALM, LINGO1, TCF3, TUBA1A, CELF5, KIF3C, NEO1, SLIT1,
GDAP1L1, DIO3, MLC1, ZNF423, IGDCC3, FAM171A1, LRRC4B, CSNK1E, FBXL19, RND2, PRRC2B, NES, ISLR2, SEPTIN3, MGRN1, MAB21L3, RPL34P23, PLCL1, CTNND2, SIX5, RNF187, PTMS, DTX3, GAP43
